Therapeutic Target Database, successful target

Drugs by highest clinical status
Approved: Tolvaptan (antagonist); Vasopressin (agonist); Conivaptan (modulator); Mozavaptan (inhibitor); Oxytocin (agonist); Desmopressin (agonist)
Phase 4: ATOSIBAN (inhibitor)
Phase 3: Satavaptan (antagonist); Lixivaptan (antagonist)
Phase 2: ASP-7035 (agonist); VA-106483 (inhibitor); SPD-556 (antagonist); SSR149415 (inhibitor)
Discontinued in Phase 1: VNA-932 (agonist); OPC-51803 (agonist); OX 19 (agonist)
Terminated: JTV-605 (antagonist)
Investigative: FR161282 (antagonist); d(CH2)5[D-Ile2,Ile4]AVP (antagonist); YM-35278 (inhibitor); VP-343 (antagonist); CL-385004 (antagonist); DVDAVP (inhibitor); YM 471 (antagonist); YM 218 (antagonist); [Val4]AVP (agonist); D(CH2)5[Tyr(Me)2,Thr4,Orn8,Tyr9-NH2]VT (inhibitor); d[Pen1,Tyr(Me)2]AVP (antagonist); D[D-3-Pal2]AVP (inhibitor); L-372662 (inhibitor); [Phe3]OT (agonist); ARGENINE VASOPRESSIN (inhibitor); D[Arg4,Orn8]VP (inhibitor); D[Leu4,Lys8]VP (inhibitor); D[Arg4,Lys8]VP (inhibitor); D[Cha4,Lys8]VP (inhibitor); D[Cha4,Orn8]VP (inhibitor); D[Leu4,Dab8]VP (inhibitor); D[Cha4]AVP (inhibitor); D[Cha4,Dap8]VP (inhibitor); D[Leu4]AVP (inhibitor); D[Cha4,Dab8]VP (inhibitor); d(CH2)5[Tyr(Me)2]AVP (antagonist); D[Leu4,Dap8]VP (inhibitor); D[Orn4,Lys8]VP (inhibitor); D[Arg4]AVP (inhibitor); D[Arg4,Dab8]VP (inhibitor); D[Leu4,Orn8]VP (inhibitor); D[Val4]AVP (inhibitor); D[Orn4,Orn8]VP (inhibitor); D[Orn4]AVP (inhibitor)

Function: The activity of this receptor is mediated by G proteins which activate adenylate cyclase. Involved in renal water reabsorption. Receptor for arginine vasopressin.
Class: GPCR rhodopsin
Synonyms: Renal-type arginine vasopressin receptor; DIR3; DIR; Antidiuretic hormone receptor; AVPR V2; ADHR
Gene: AVPR2
Target: Vasopressin V2 receptor (V2R)
